Gene set: regulation of protein targeting
Species: Homo sapiens
Database: Harmonizome dataset GO Biological Process Annotations 2025
Description: Any process that modulates the frequency, rate or extent of protein targeting. (Gene Ontology, GO_1903533)
Link: http://amigo.geneontology.org/amigo/term/GO:1903533
Set type: biological process
Association: gene-biological process associations from curated gene annotations
Measurement: association by literature curation

Genes (7):
- ATP5IF1 (ATP synthase inhibitory factor subunit 1)
- CDKN2A (cyclin dependent kinase inhibitor 2A)
- HAX1 (HCLS1 associated protein X-1)
- PARL (presenilin associated rhomboid like)
- PINK1 (PTEN induced kinase 1)
- PRKN (parkin RBR E3 ubiquitin protein ligase)
- SREBF1 (sterol regulatory element binding transcription factor 1)
